Organism: Macaca mulatta
Source: Gene Ontology annotations
Aspect: biological process
Evidence codes: IBA biological aspect of ancestor; IEA electronic annotation

Genes annotated directly (3):
- PGS1 (phosphatidylglycerophosphate synthase 1): involved in, IEA; IBA
- PTPMT1 (protein tyrosine phosphatase mitochondrial 1): involved in, IEA
- TAMM41 (TAM41 mitochondrial translocator assembly and maintenance homolog): involved in, IEA; IBA

GO term: cardiolipin biosynthetic process
The chemical reactions and pathways resulting in the formation of cardiolipin, 1,3-bis(3-phosphatidyl)glycerol.
Identifier: GO:0032049
Parent terms: is a phosphatidylglycerol biosynthetic process; is a cardiolipin metabolic process
